Organism: Homo sapiens
Source: Harmonizome
Protein domains predicted for gene products based on sequence similarity to known domain signatures

Ubiquinol-cytochrome c reductase 8kDa, N-terminal: UQCRFS1
Lipopolysaccharide-binding protein: LBP
Fis1, N-terminal tetratricopeptide repeat: FIS1
Transcription factor NF-E2, 45 kDa subunit: NFE2
Nuclear RNA-splicing-associated protein, SR-25: ARL6IP4
Rab proteins geranylgeranyltransferase component A: CHM, CHML
eRF1 domain 1/Pelota-like: ETF1, PELO
Spt4/RpoE2 zinc finger: SUPT4H1
Wings apart-like, metazoan/plants: WAPL
AIR synthase related protein, N-terminal domain: GART, PFAS, SEPHS1, SEPHS2
N-acetyltransferase ESCO1: ESCO1
Formin-like protein 1: FMNL1
Neuronal tyrosine-phosphorylated phosphoinositide-3-kinase adapter 1: NYAP1
Domain of unknown function DUF292, eukaryotic: IST1
Uncharacterised domain KLRAQ/TTKRSYEDQ, N-terminal: PPP1R21
Potassium channel, voltage dependent, Kv1.6: KCNA6
Cyclin B3, G2/mitotic-specific: CCNB3
Ribosomal protein L9, N-terminal: MRPL9
PX-associated, sorting nexin 13: SNX13, SNX19
Chloride channel ClC-1: CLCN1
Potassium channel, voltage dependent, KCNQ3: KCNQ3
Serum albumin/Alpha-fetoprotein/Afamin: AFM, AFP, ALB
ATPase, V1 complex, subunit A: ATP6V1A
Adenine phosphoribosyl transferase: APRT
Matrix metalloproteinase-24: MMP24
Protein of unknown function DUF4531: TEKTIP1
Mediator complex, subunit Med6, metazoa/plant: MED6
DNA ligase, ATP-dependent, central: LIG1, LIG3, LIG4
Ribonucleotide reductase large subunit, N-terminal: RRM1
Transient receptor potential cation channel subfamily M member 8: TRPM8

Collection: InterPro Predicted Protein Domain Annotations
